ZNF616 (zinc finger protein 616)
Homo sapiens, ChEA3 tissue library, adipose

Content: genes co-expressed with the factor in samples of this tissue

Co-expressed genes (300):
CAND1, MIB1, SKIC3, ZNF260, AASDH, TRIM23, RIMOC1, ZKSCAN5, ZZZ3, CCNT1, KIAA1586, ZNF614, APPBP2, UTP23, IBTK, SLC30A9, KBTBD6, ZNF17, TMEM184C, NSUN3, ZNF184, TOGARAM1, USP46, PTCD2, FKTN,
USO1, ZNF286A, CHM, YME1L1, THAP6, MFAP3, EXOC8, SPAST, GTPBP10, SLC30A6, DIS3, LRRC58, ZNF280C, EDEM3, INTS2, RLIM, WASHC4, ZBTB11, DNAJC24, TRMT5, ZDBF2, PIGN, PTPDC1, RAB3GAP1, ANKIB1,
COG6, TAF2, SSR1, LTN1, USP38, LMBRD2, PRKD3, TMTC3, ZNF225, ACAP2, STYX, MTAP, SLC35A5, ARHGAP12, ZNF555, MPHOSPH9, ZNF623, MIA3, POLR2B, SMARCAD1, TNPO1, UBXN2A, VIRMA, DCAF17, ZNF565,
ZNF776, HCFC2, AKAP10, CDC40, INIP, CLPX, REST, ZNF542P, SLC35F5, ELP2, ZNF81, FBXO22, DPY19L3, DHX29, SIKE1, ZBTB41, DNAJC16, CLCN3, DZIP3, ANKRD13C, ZNF197, ZNF229, GALNT4, ZNF12, KLHL28,
GSTCD, GUF1, AP4E1, RBAK, MSANTD4, FSBP, ZNF626, SPTY2D1, PPP4R2, PPM1D, ZNF563, ZFR, NOC3L, ZNF486, FNDC3A, LIN54, TGS1, ZNF112, ZBTB24, VEZT, PHAX, FASTKD2, ZRANB3, DBT, OTULIN,
ASB7, ZNF770, TOR1AIP2, HBS1L, PLEKHA8, C5orf22, DNAJC13, ZNF354C, ATP11B, ZNF772, USP45, TNPO3, LZIC, GTPBP8, EFR3A, ITCH, SMAD5, SYDE2, ZNF644, HDIP1, KIAA0586, METTL15, SLC26A2, MTREX, FBXO28,
UBE4A, PTAR1, CACUL1, MOSPD2, DSEL, CEP76, FBXO30, TRAPPC11, FERRY3, RANBP6, REV3L, ARFGEF2, MRPS30, CDC27, ZNF45, SEC23A, ZMYM1, GFPT1, ALS2, ZBTB38, HECTD1, ZNF214, SRFBP1, ZNF468, FBXO45,
C6orf120, HAUS6, DOCK7, LYRM7, MAN2A1, TMED8, GPC6, ZNF879, CARNMT1, POLK, CPD, ZNF283, ATMIN, EIF2AK4, DMXL1, RLIG1, RBM45, RB1CC1, UGGT2, RNMT, CUL5, CLCC1, TMEM117, UHMK1, CMTR2,
DNAH14, SPRTN, STAM2, TTC8, SMU1, COPB1, ATR, BLTP3B, ZNF880, PPIP5K2, TASOR2, HACD3, RAB3GAP2, MTFR1, VPS37A, GATC, ZNF136, TRIM37, ZNF227, PCDH18, UBE3A, CCDC43, ASCC3, LNPK, KDM5B,
G3BP1, TRPM7, ZNF639, TBC1D23, GPR180, ARB2A, SEC31A, VPS50, TMEM106B, USP33, SNX14, PTPN13, PRORP, SLC2A13, PALB2, ZNF148, KLHL9, MAPK6, YES1, PHF6, NKAPD1, PPAT, ZFP82, ZNF543, ERCC6L2,
PDE12, SPG11, ZMYM4, ZUP1, RPE, TMED10, TMEM232, GTF3C4, ZC3HAV1L, NDUFAF7, ZYG11B, SLC39A9, ZNF35, PAFAH1B2, DNAJC3, ZNF613, FRS2, ARL6, RARS1, USP47, XPR1, ZNF841, MISO1, ZNF230, C11orf65,
QRSL1, TTC21B, XPO4, RBM12, TUBGCP5, SRPK2, PHF20L1, SMIM13, GTF2H3, POFUT3, PREPL, MAGT1, SLC30A4, ZNF484, HELQ, KIDINS220, KLHL11, ZNF773, ZNF790, TCAIM, GALK2, DCAF13, TRMT11, RBBP9, GNAI3
